Gene list: regulation of cell cycle process (GO:0010564)
Species: Caenorhabditis elegans
Database: WormEnrichr library Coexpression Predicted GO Biological Process 2018
Set type: genes predicted for the term from their co-expression with genes already linked to it

Genes (69):
act-2 ari-1.4 bath-41 bath-42 bub-3 cdc-25.1 cdk-1 cdl-1 cpsf-4 crn-1 cyb-1 cyk-4 daf-18 dpff-1 dscc-1 efl-1 ergo-1 fsn-1 fzy-1 gld-3 gpd-1 hel-1 icp-1 lag-1 lin-53
lin-54 mbk-2 mcm-10 mcm-4 mcm-7 meg-1 meg-2 meg-3 meg-4 mei-1 mes-4 mex-5 mex-6 mig-5 mis-12 mrg-1 nasp-2 oma-2 pcn-1 pie-1 pig-1 pigv-1 plk-1 pos-1 prp-19
puf-6 rae-1 ran-1 rfc-3 rnr-1 scc-1 spn-4 sup-17 T19H12.2 tba-1 tbp-1 tsp-12 ulp-2 unc-59 wdr-5.1 wee-1.3 zen-4 zif-1 zipt-2.4
